ataxia telangiectasia
Danio rerio, Alliance of Genome Resources disease annotations

An autosomal recessive cerebellar ataxia that is characterized by cerebellar ataxia, telangiectases, immune defects, and a predisposition to malignancy and that has material basis in homozygous or compound heterozygous mutation in the ATM gene on chromosome 11q22.

Identifier: DOID:12704
Synonyms: AT; AT1; ataxia telangiectasia syndrome; Boder-Sedgwick syndrome; cerebello-oculocutaneous telangiectasia; Louis-Bar syndrome
Parent terms: is a autosomal recessive cerebellar ataxia; is a telangiectasis; is a primary immunodeficiency disease; is a Neurocutaneous Syndromes; is a DNA Repair-Deficiency Disorders
Child terms with annotated genes: ataxia-oculomotor apraxia 3 (1); ataxia-oculomotor apraxia 4 (1); Ataxia Telangiectasia Like Disorder (2)
Evidence codes: IEA electronic annotation; TAS traceable author statement

Associated genes (15):
- atm (ATM serine/threonine kinase): implicated via orthology, IEA based on ATM (Hsa), Atm (Mmu) | implicated, TAS (zf3863) PMID:35203601
- atr (ATR checkpoint kinase): implicated via orthology, IEA based on MEC1 (Sce), mei-41 (Dme)
- baxa (BCL2 associated X, apoptosis regulator a): implicated via orthology, IEA based on BAX (Hsa)
- baxb (BCL2 associated X, apoptosis regulator b): implicated via orthology, IEA based on BAX (Hsa)
- bik (BCL2 interacting killer): implicated via orthology, IEA based on BIK (Hsa)
- hdac4 (histone deacetylase 4): marker via orthology, IEA based on HDAC4 (Hsa)
- hsc70 (heat shock cognate 70): implicated via orthology, IEA based on Hsc70-4 (Dme)
- hspa1b (heat shock protein family A (Hsp70) member 1B): implicated via orthology, IEA based on Hsc70-4 (Dme)
- hspa8 (heat shock protein 8): implicated via orthology, IEA based on Hsc70-4 (Dme)
- ifng1 (interferon gamma 1): implicated via orthology, IEA based on IFNG (Hsa)
- ifng1r (interferon gamma related): implicated via orthology, IEA based on IFNG (Hsa)
- il6 (interleukin 6 (interferon, beta 2)): marker via orthology, IEA based on IL6 (Hsa)
- tp53 (tumor protein p53): implicated via orthology, IEA based on p53 (Dme)
- tp63 (tumor protein p63): implicated via orthology, IEA based on p53 (Dme)
- tp73 (tumor protein p73): implicated via orthology, IEA based on p53 (Dme)

Further genes annotated to more specific terms (4):
mre11a, pcna, pik3r5, pnkp
